Organism: Homo sapiens
Source: Human Protein Atlas (part 1 of 2)

Genes (1010):
- CCDC85C: (cell type enhanced, 163.7 nCPM)
- SERPINE3: (cell type enhanced, 275.2 nCPM)
- LRRN4: (cell type enhanced, 70.5 nCPM)
- ZNF565: (cell type enhanced, 338.8 nCPM)
- STRADA: (cell type enhanced, 84.1 nCPM)
- TEX54: (cell type enhanced, 18.2 nCPM)
- SEL1L2: (cell type enhanced, 50.0 nCPM)
- KCNA7: (cell type enhanced, 2.3 nCPM)
- LRRC37A: (cell type enhanced, 40.9 nCPM)
- PP2D1: (cell type enhanced, 127.4 nCPM)
- PRRT3: (cell type enhanced, 34.1 nCPM)
- MAK: (cell type enhanced, 484.4 nCPM)
- TACR2: (cell type enhanced, 6.8 nCPM)
- GCC1: (group enriched, 113.7 nCPM)
- PARP10: (cell type enhanced, 88.7 nCPM)
- WT1 (WT1 transcription factor): (cell type enhanced, 163.7 nCPM)
- BRINP2: (cell type enhanced, 38.7 nCPM)
- ATAD5: (cell type enhanced, 129.6 nCPM)
- ARMH4: (cell type enhanced, 277.4 nCPM)
- NCBP1: (cell type enhanced, 177.4 nCPM)
- NODAL: (cell type enhanced, 15.9 nCPM)
- MASTL (microtubule associated serine/threonine kinase like): (cell type enriched, 404.8 nCPM)
- ENSG00000289694: (cell type enhanced, 13.6 nCPM)
- ZNF511: (cell type enhanced, 31.8 nCPM)
- TMEM184A: (cell type enhanced, 134.2 nCPM)
- MTMR7: (cell type enhanced, 241.1 nCPM)
- PIMREG: (cell type enhanced, 6.8 nCPM)
- ZNF891: (cell type enhanced, 72.8 nCPM)
- LRRC15 (leucine rich repeat containing 15): (cell type enhanced, 2.3 nCPM)
- ACSM4: (cell type enhanced, 2.3 nCPM)
- TMEM184C (transmembrane protein 184C): (group enriched, 893.7 nCPM)
- C17orf78: (cell type enhanced, 6.8 nCPM)
- NUTM2D: (group enriched, 9.1 nCPM)
- CDH23: (cell type enhanced, 229.7 nCPM)
- NPIPB11: (cell type enhanced, 34.1 nCPM)
- CYP26C1: (cell type enhanced, 2.3 nCPM)
- ANGPTL5: (cell type enhanced, 29.6 nCPM)
- CHRNE: (cell type enhanced, 88.7 nCPM)
- LRRC61: (cell type enhanced, 4.5 nCPM)
- TREH: (cell type enhanced, 268.3 nCPM)
- PAQR6: (cell type enhanced, 15.9 nCPM)
- CYP4Z1: (cell type enhanced, 34.1 nCPM)
- LDLRAD2: (cell type enhanced, 56.9 nCPM)
- TAF9: (cell type enhanced, 2.3 nCPM)
- ENSG00000258989: (group enriched, 120.5 nCPM)
- ADRA1D (adrenoceptor alpha 1D): (cell type enriched, 47.8 nCPM)
- TULP2: (cell type enhanced, 122.8 nCPM)
- GGCX: (cell type enhanced, 491.2 nCPM)
- ALX3: (cell type enhanced, 13.6 nCPM)
- ELOVL7: (cell type enhanced, 286.5 nCPM)
- ENSG00000282218: (cell type enhanced, 79.6 nCPM)
- ZNF76: (cell type enhanced, 420.7 nCPM)
- TPR: (cell type enhanced, 1373.6 nCPM)
- ZNF789: (cell type enhanced, 116.0 nCPM)
- IL18BP: (cell type enhanced, 38.7 nCPM)
- CACNA2D3: (cell type enhanced, 502.6 nCPM)
- MASP2: (cell type enhanced, 170.6 nCPM)
- CYB5D1: (cell type enhanced, 11.4 nCPM)
- MAMDC2: (cell type enhanced, 116.0 nCPM)
- SPTB: (cell type enhanced, 79.6 nCPM)
- RTL4: (cell type enhanced, 9.1 nCPM)
- STARD5: (cell type enhanced, 63.7 nCPM)
- CEMIP: (cell type enhanced, 275.2 nCPM)
- GSDME: (cell type enhanced, 104.6 nCPM)
- SCUBE3: (cell type enriched, 577.6 nCPM)
- C11orf21: (cell type enhanced, 20.5 nCPM)
- EDA: (cell type enhanced, 209.2 nCPM)
- OR52E5: (cell type enhanced, 4.5 nCPM)
- DNAJB5: (cell type enhanced, 54.6 nCPM)
- PKD1L2: (cell type enhanced, 106.9 nCPM)
- IL5: (cell type enhanced, 43.2 nCPM)
- ZNF722: (cell type enhanced, 2.3 nCPM)
- SSPN: (cell type enhanced, 163.7 nCPM)
- SLC9A5: (cell type enhanced, 34.1 nCPM)
- SPDYE6: (cell type enhanced, 13.6 nCPM)
- BORCS8: (cell type enhanced, 4.5 nCPM)
- ANXA8: (cell type enhanced, 63.7 nCPM)
- HTR6: (cell type enhanced, 2.3 nCPM)
- HACD4: (cell type enhanced, 84.1 nCPM)
- FBXL13: (cell type enhanced, 293.4 nCPM)
- LETM2: (cell type enhanced, 175.1 nCPM)
- SLC68A1: (cell type enhanced, 38.7 nCPM)
- RAB40A: (cell type enriched, 211.5 nCPM)
- SERPINB2: (cell type enhanced, 293.4 nCPM)
- ARMCX5: (group enriched, 4.5 nCPM)
- DNAI3: (cell type enhanced, 138.7 nCPM)
- OGFOD1: (cell type enhanced, 181.9 nCPM)
- PRG4: (cell type enhanced, 1071.1 nCPM)
- OR10A2: (cell type enhanced, 4.5 nCPM)
- ATXN7: (cell type enhanced, 382.1 nCPM)
- OXSM: (group enriched, 75.0 nCPM)
- PLPPR3: (cell type enhanced, 18.2 nCPM)
- BORA: (cell type enhanced, 36.4 nCPM)
- FAM20A: (cell type enhanced, 218.3 nCPM)
- IFNK: (group enriched, 4.5 nCPM)
- TVP23A: (cell type enhanced, 36.4 nCPM)
- ZACN: (group enriched, 91.0 nCPM)
- PBOV1 (prostate and breast cancer overexpressed 1): (cell type enriched, 36.4 nCPM)
- LRCH4: (cell type enhanced, 13.6 nCPM)
- ENSG00000285827: (group enriched, 6.8 nCPM)
- ZNF750: (cell type enhanced, 86.4 nCPM)
- SLC2A4: (cell type enhanced, 2.3 nCPM)
- CCDC39: (group enriched, 222.9 nCPM)
- BCL6-AS1: (group enriched, 297.9 nCPM)
- ASMT: (cell type enhanced, 2.3 nCPM)
- TMEM198: (cell type enhanced, 40.9 nCPM)
- EVI2A: (cell type enhanced, 22.7 nCPM)
- CHKB: (cell type enhanced, 15.9 nCPM)
- PPP2R3C: (cell type enhanced, 1244.0 nCPM)
- TRIM6-TRIM34: (cell type enhanced, 2.3 nCPM)
- GPR22: (cell type enhanced, 6.8 nCPM)
- UQCC6: (cell type enriched, 734.5 nCPM)
- DONSON: (group enriched, 745.9 nCPM)
- FAM240B: (group enriched, 2.3 nCPM)
- ENSG00000271810: (cell type enhanced, 2.3 nCPM)
- TNFRSF8: (cell type enhanced, 100.1 nCPM)
- GNE: (cell type enhanced, 113.7 nCPM)
- LAMA1: (cell type enhanced, 125.1 nCPM)
- WDR83: (cell type enhanced, 88.7 nCPM)
- SZT2: (cell type enhanced, 168.3 nCPM)
- ADCY4: (cell type enhanced, 9.1 nCPM)
- DALRD3: (cell type enhanced, 193.3 nCPM)
- ENSG00000249967: (cell type enhanced, 31.8 nCPM)
- CAGE1: (cell type enhanced, 29.6 nCPM)
- PRSS48: (cell type enhanced, 45.5 nCPM)
- ENSG00000267318: (group enriched, 116.0 nCPM)
- SERINC4: (cell type enhanced, 6.8 nCPM)
- ANO7: (cell type enhanced, 22.7 nCPM)
- HEATR1: (cell type enhanced, 152.4 nCPM)
- CARD14: (cell type enhanced, 34.1 nCPM)
- ALDH8A1: (cell type enhanced, 88.7 nCPM)
- ZPLD1 (zona pellucida like domain containing 1): (cell type enhanced, 47.8 nCPM)
- TEX10: (cell type enhanced, 195.6 nCPM)
- ENSG00000268361: (cell type enhanced, 22.7 nCPM)
- NFKB1: (cell type enhanced, 1148.4 nCPM)
- SLC7A8: (cell type enhanced, 334.3 nCPM)
- RHOXF2 (Rhox homeobox family member 2): (cell type enhanced, 2.3 nCPM)
- ERCC1: (cell type enriched, 5321.5 nCPM)
- CPHXL: (cell type enhanced, 13.6 nCPM)
- TAFA2: (cell type enhanced, 591.3 nCPM)
- FAM86B1: (cell type enhanced, 2.3 nCPM)
- MROH9: (cell type enhanced, 52.3 nCPM)
- HARBI1 (harbinger transposase derived 1): (cell type enhanced, 45.5 nCPM)
- MIDEAS: (cell type enhanced, 582.2 nCPM)
- BSND: (cell type enhanced, 11.4 nCPM)
- PKHD1L1 (PKHD1 like 1): (group enriched, 1237.1 nCPM)
- ENSG00000265118: (cell type enhanced, 2.3 nCPM)
- NAA11: (cell type enhanced, 52.3 nCPM)
- STX1B: (cell type enhanced, 27.3 nCPM)
- CYP51A1: (cell type enhanced, 282.0 nCPM)
- SPDYE16 (speedy/RINGO cell cycle regulator family member E16): (cell type enriched, 152.4 nCPM)
- PRPS1: (cell type enhanced, 70.5 nCPM)
- BMP8A: (cell type enhanced, 93.2 nCPM)
- KCNK12: (cell type enhanced, 31.8 nCPM)
- LACC1: (group enriched, 18.2 nCPM)
- STX19: (cell type enhanced, 86.4 nCPM)
- ADGRD1: (cell type enhanced, 393.4 nCPM)
- SLC19A1: (cell type enhanced, 109.2 nCPM)
- TSPAN11: (cell type enhanced, 20.5 nCPM)
- OVCH1: (cell type enhanced, 29.6 nCPM)
- CAV3: (cell type enhanced, 40.9 nCPM)
- ENSG00000268643: (cell type enhanced, 6.8 nCPM)
- ERF: (cell type enhanced, 6.8 nCPM)
- NRIP2: (cell type enhanced, 25.0 nCPM)
- SMPD3 (sphingomyelin phosphodiesterase 3): (cell type enhanced, 152.4 nCPM)
- CDH11: (cell type enhanced, 218.3 nCPM)
- HRNR: (cell type enhanced, 25.0 nCPM)
- GLI2: (cell type enhanced, 79.6 nCPM)
- IL15: (cell type enhanced, 147.8 nCPM)
- SLC23A1: (cell type enhanced, 13.6 nCPM)
- ENSG00000289697: (cell type enhanced, 2.3 nCPM)
- AMELX: (cell type enriched, 45.5 nCPM)
- ENSG00000260170: (cell type enhanced, 4.5 nCPM)
- SYT4: (cell type enhanced, 36.4 nCPM)
- NAB1: (cell type enhanced, 134.2 nCPM)
- IL4R: (cell type enhanced, 277.4 nCPM)
- FSCN2: (cell type enhanced, 6.8 nCPM)
- SPDYE2B: (cell type enhanced, 6.8 nCPM)
- SRR: (group enriched, 161.5 nCPM)
- PRSS51: (cell type enhanced, 15.9 nCPM)
- ABHD12B (abhydrolase domain containing 12B): (cell type enhanced, 63.7 nCPM)
- MXD3: (cell type enhanced, 86.4 nCPM)
- GPR176: (cell type enhanced, 47.8 nCPM)
- EMILIN3: (group enriched, 56.9 nCPM)
- TRIM13 (tripartite motif containing 13): (cell type enhanced, 354.8 nCPM)
- ZNF582: (cell type enhanced, 31.8 nCPM)
- GRIN2A: (cell type enhanced, 175.1 nCPM)
- STK11: (cell type enhanced, 350.2 nCPM)
- MOCS1: (cell type enhanced, 43.2 nCPM)
- LYG2: (cell type enhanced, 15.9 nCPM)
- ENSG00000283765: (group enriched, 2.3 nCPM)
- ZRANB3 (zinc finger RANBP2-type containing 3): (cell type enhanced, 366.1 nCPM)
- NPY5R: (cell type enhanced, 2.3 nCPM)
- STAT5A: (cell type enhanced, 125.1 nCPM)
- RUMY1: (cell type enhanced, 40.9 nCPM)
- C4orf51: (cell type enhanced, 34.1 nCPM)
- EMC1: (cell type enhanced, 84.1 nCPM)
- TTPAL: (cell type enhanced, 68.2 nCPM)
- ENSG00000267561: (cell type enhanced, 2.3 nCPM)
- TSPYL6: (cell type enhanced, 6.8 nCPM)
- FAM184B: (cell type enhanced, 93.2 nCPM)
- SEMA4A: (cell type enhanced, 247.9 nCPM)
- ZNF490: (cell type enhanced, 129.6 nCPM)
- SUPT20HL2: (cell type enhanced, 2.3 nCPM)
- SHBG: (group enriched, 234.2 nCPM)
- ADAMTS7: (cell type enhanced, 20.5 nCPM)
- SLIT3: (cell type enhanced, 620.8 nCPM)
- ANXA8L1: (cell type enriched, 34.1 nCPM)
- QRFP: (cell type enhanced, 4.5 nCPM)
- GPR37L1 (G protein-coupled receptor 37 like 1): (cell type enhanced, 25.0 nCPM)
- FERMT1: (cell type enhanced, 789.1 nCPM)
- CD101: (cell type enhanced, 9.1 nCPM)
- DEFB109B: (cell type enhanced, 6.8 nCPM)
- NAA38: (cell type enhanced, 991.5 nCPM)
- ENSG00000250644: (cell type enhanced, 2.3 nCPM)
- JMJD4 (jumonji domain containing 4): (cell type enhanced, 84.1 nCPM)
- SCTR: (cell type enhanced, 56.9 nCPM)
- OIP5: (cell type enhanced, 47.8 nCPM)
- ENO3: (cell type enhanced, 150.1 nCPM)
- GPRC5D: (cell type enhanced, 100.1 nCPM)
- ACSM6: (cell type enhanced, 188.8 nCPM)
- SETMAR: (cell type enhanced, 43.2 nCPM)
- LY75-CD302: (cell type enhanced, 9.1 nCPM)
- DNHD1: (cell type enhanced, 227.4 nCPM)
- KCNRG (potassium channel regulator): (cell type enhanced, 18.2 nCPM)
- B4GALNT1: (cell type enhanced, 11.4 nCPM)
- GYPE: (cell type enhanced, 27.3 nCPM)
- SHE: (cell type enhanced, 40.9 nCPM)
- LONP1: (cell type enhanced, 118.3 nCPM)
- FAM124A: (cell type enhanced, 61.4 nCPM)
- XPO5: (cell type enhanced, 118.3 nCPM)
- ADAMTS3: (cell type enhanced, 325.2 nCPM)
- TNFAIP2: (cell type enhanced, 188.8 nCPM)
- B3GALT2: (cell type enhanced, 50.0 nCPM)
- HMSD: (cell type enhanced, 38.7 nCPM)
- PDPN (podoplanin): (cell type enhanced, 170.6 nCPM)
- SLC6A9: (cell type enhanced, 95.5 nCPM)
- LRTOMT: (cell type enhanced, 18.2 nCPM)
- SLC1A7: (cell type enhanced, 45.5 nCPM)
- ENSG00000267168: (group enriched, 391.2 nCPM)
- ALG1L2: (cell type enhanced, 38.7 nCPM)
- SYCP2L: (cell type enhanced, 129.6 nCPM)
- CHRNA2: (group enriched, 22.7 nCPM)
- TMC3: (cell type enriched, 34.1 nCPM)
- POC1B-GALNT4: (cell type enhanced, 6.8 nCPM)
- ACBD5: (cell type enhanced, 175.1 nCPM)
- PAXIP1: (cell type enhanced, 72.8 nCPM)
- IL24 (interleukin 24): (group enriched, 31.8 nCPM)
- ASB16: (cell type enhanced, 29.6 nCPM)
- RSPO2: (cell type enhanced, 36.4 nCPM)
- GNAT2: (cell type enhanced, 47.8 nCPM)
- TAS2R5: (cell type enhanced, 2.3 nCPM)
- TRIM75: (cell type enhanced, 4.5 nCPM)
- GABRA6 (gamma-aminobutyric acid type A receptor subunit alpha6): (group enriched, 27.3 nCPM)
- RGPD3 (RANBP2 like and GRIP domain containing 3): (cell type enhanced, 13.6 nCPM)
- IL7: (cell type enhanced, 259.3 nCPM)
- ENSG00000267001: (cell type enhanced, 4.5 nCPM)
- COPG2: (cell type enhanced, 277.4 nCPM)
- CCT6B (chaperonin containing TCP1 subunit 6B): (cell type enhanced, 134.2 nCPM)
- TRPV6 (transient receptor potential cation channel subfamily V member 6): (cell type enhanced, 15.9 nCPM)
- TTI2: (cell type enhanced, 72.8 nCPM)
- DARS2: (cell type enhanced, 143.3 nCPM)
- DRC2: (cell type enhanced, 272.9 nCPM)
- SLC26A1: (cell type enhanced, 18.2 nCPM)
- SENP8: (cell type enhanced, 106.9 nCPM)
- RNF111: (cell type enhanced, 664.0 nCPM)
- HAS1: (group enriched, 270.6 nCPM)
- CLEC5A: (cell type enhanced, 11.4 nCPM)
- PGCKA1: (cell type enhanced, 523.1 nCPM)
- DEFB131B: (cell type enhanced, 11.4 nCPM)
- RNF123: (cell type enhanced, 54.6 nCPM)
- ADRA1B (adrenoceptor alpha 1B): (cell type enhanced, 27.3 nCPM)
- ENSG00000258311: (cell type enhanced, 2.3 nCPM)
- NBPF8: (cell type enhanced, 54.6 nCPM)
- ERCC6L: (cell type enhanced, 31.8 nCPM)
- DND1: (cell type enhanced, 13.6 nCPM)
- UFSP2: (cell type enhanced, 213.8 nCPM)
- GLIPR1L1: (cell type enhanced, 68.2 nCPM)
- FRMD7: (cell type enhanced, 2.3 nCPM)
- GCM2: (cell type enhanced, 4.5 nCPM)
- ZNF837: (cell type enhanced, 13.6 nCPM)
- TNFRSF9: (cell type enhanced, 9.1 nCPM)
- ABCG4: (cell type enhanced, 4.5 nCPM)
- TLDC2: (cell type enhanced, 29.6 nCPM)
- ISM1: (cell type enhanced, 43.2 nCPM)
- ESR2: (cell type enhanced, 909.7 nCPM)
- GRID2IP: (cell type enhanced, 20.5 nCPM)
- P4HA3: (cell type enhanced, 63.7 nCPM)
- RSPH10B2: (cell type enhanced, 9.1 nCPM)
- EDAR (ectodysplasin A receptor): (cell type enhanced, 15.9 nCPM)
- CSPG4: (cell type enhanced, 38.7 nCPM)
- FLG2: (cell type enhanced, 2.3 nCPM)
- ENSG00000281039: (cell type enhanced, 27.3 nCPM)
- NDEL1: (cell type enhanced, 402.5 nCPM)
- P4HA2: (cell type enhanced, 211.5 nCPM)
- SNCAIP: (cell type enhanced, 232.0 nCPM)
- PLA2G6: (cell type enhanced, 627.7 nCPM)
- RAD9A: (cell type enhanced, 459.4 nCPM)
- NHSL2: (cell type enhanced, 116.0 nCPM)
- SBK2 (SH3 domain binding kinase family member 2): (group enriched, 2.3 nCPM)
- KCP: (cell type enhanced, 86.4 nCPM)
- MRPS25: (cell type enhanced, 216.0 nCPM)
- ST20-MTHFS: (cell type enhanced, 6.8 nCPM)
- POTEC (POTE ankyrin domain family member C): (cell type enhanced, 2.3 nCPM)
- BBOX1: (cell type enhanced, 122.8 nCPM)
- ZNF460: (cell type enhanced, 84.1 nCPM)
- DMBX1: (cell type enhanced, 2.3 nCPM)
- S1PR3: (cell type enhanced, 22.7 nCPM)
- CABP7: (cell type enhanced, 4.5 nCPM)
- ETV7: (cell type enhanced, 20.5 nCPM)
- FAM185A: (cell type enhanced, 252.4 nCPM)
- RAB11A: (cell type enhanced, 2205.9 nCPM)
- LHFPL2: (cell type enhanced, 241.1 nCPM)
- VWC2L: (cell type enhanced, 150.1 nCPM)
- MUC16: (cell type enhanced, 1309.9 nCPM)
- LRP2BP: (cell type enhanced, 204.7 nCPM)
- FAM90A24: (cell type enriched, 2.3 nCPM)
- SVEP1: (cell type enhanced, 213.8 nCPM)
- ZXDA: (cell type enhanced, 11.4 nCPM)
- ENSG00000256514: (cell type enhanced, 15.9 nCPM)
- TP53TG5: (cell type enhanced, 145.5 nCPM)
- OPRD1 (opioid receptor delta 1): (cell type enhanced, 4.5 nCPM)
- PLXNA4: (cell type enhanced, 347.9 nCPM)
- TNXB: (cell type enhanced, 18.2 nCPM)
- DDTL: (cell type enhanced, 2.3 nCPM)
- CRMP1: (cell type enhanced, 120.5 nCPM)
- RUMY2: (cell type enhanced, 18.2 nCPM)
- PWWP3B: (cell type enhanced, 72.8 nCPM)
- KCNC1: (cell type enhanced, 81.9 nCPM)
- LHX4: (cell type enhanced, 29.6 nCPM)
- FAM217A: (group enriched, 195.6 nCPM)
- ENSG00000250424: (cell type enhanced, 6.8 nCPM)
- KIF5A: (cell type enhanced, 36.4 nCPM)
- GPER1: (cell type enhanced, 22.7 nCPM)
- COL10A1: (cell type enhanced, 152.4 nCPM)
- PBLD: (cell type enhanced, 138.7 nCPM)
- WNT8B: (cell type enhanced, 4.5 nCPM)
- MTX1: (cell type enhanced, 38.7 nCPM)
- STRC: (cell type enhanced, 4.5 nCPM)
- QTRT2: (cell type enhanced, 84.1 nCPM)
- CCR9: (cell type enhanced, 9.1 nCPM)
- SLC5A10: (cell type enhanced, 213.8 nCPM)
- B9D1: (cell type enhanced, 127.4 nCPM)
- FAM237B: (group enriched, 34.1 nCPM)
- ATXN1L: (cell type enhanced, 109.2 nCPM)
- SPDYE17: (cell type enhanced, 13.6 nCPM)
- MAP3K12: (cell type enhanced, 116.0 nCPM)
- OR51M1: (group enriched, 11.4 nCPM)
- CASKIN1: (cell type enhanced, 34.1 nCPM)
- VIPR2: (cell type enhanced, 125.1 nCPM)
- ENSG00000257390: (cell type enhanced, 20.5 nCPM)
- CLEC3A: (cell type enhanced, 2.3 nCPM)
- ZGPAT: (cell type enhanced, 11.4 nCPM)
- ELF4: (cell type enhanced, 77.3 nCPM)
- STRA8: (cell type enhanced, 13.6 nCPM)
- LINGO4: (cell type enhanced, 2.3 nCPM)
- UBAP2L: (cell type enhanced, 247.9 nCPM)
- ENSG00000285446: (cell type enhanced, 20.5 nCPM)
- ASPHD1: (cell type enhanced, 113.7 nCPM)
- SHISA6: (cell type enhanced, 218.3 nCPM)
- GRIN3A: (cell type enhanced, 13.6 nCPM)
- CKLF-CMTM1: (cell type enhanced, 2.3 nCPM)
- ANKDD1A: (cell type enhanced, 145.5 nCPM)
- MKRN2OS: (cell type enhanced, 88.7 nCPM)
- GFRAL: (cell type enhanced, 4.5 nCPM)
- C1orf167: (cell type enhanced, 66.0 nCPM)
- AL161785.2: (cell type enhanced, 13.6 nCPM)
- BIVM-ERCC5: (cell type enhanced, 4.5 nCPM)
- BEAN1: (cell type enhanced, 40.9 nCPM)
- XRCC3: (cell type enhanced, 166.0 nCPM)
- CFB: (cell type enhanced, 34.1 nCPM)
- EDC4 (enhancer of mRNA decapping 4): (cell type enhanced, 13.6 nCPM)
- SLC24A1: (cell type enhanced, 134.2 nCPM)
- KRABD3: (cell type enhanced, 18.2 nCPM)
- DUXB: (cell type enhanced, 9.1 nCPM)
- PPP1R37: (cell type enhanced, 2.3 nCPM)
- SBNO2: (cell type enhanced, 127.4 nCPM)
- GNRH2 (gonadotropin releasing hormone 2): (cell type enhanced, 2.3 nCPM)
- SPON1: (cell type enhanced, 291.1 nCPM)
- DEPDC4: (cell type enhanced, 40.9 nCPM)
- TMEM258: (cell type enhanced, 1100.7 nCPM)
- SYN3: (cell type enhanced, 657.2 nCPM)
- MEGF6: (cell type enhanced, 100.1 nCPM)
- COQ8B: (cell type enhanced, 291.1 nCPM)
- TSTD2: (cell type enhanced, 250.2 nCPM)
- DDIAS: (cell type enhanced, 29.6 nCPM)
- TGM1: (cell type enhanced, 34.1 nCPM)
- RRAS2: (cell type enhanced, 332.0 nCPM)
- KCNJ11: (cell type enriched, 600.4 nCPM)
- NME1-NME2: (cell type enhanced, 6.8 nCPM)
- AHR: (cell type enhanced, 170.6 nCPM)
- PVR: (cell type enhanced, 29.6 nCPM)
- DHODH: (cell type enhanced, 163.7 nCPM)
- RHBDL2: (cell type enhanced, 161.5 nCPM)
- DLGAP1: (cell type enhanced, 950.6 nCPM)
- IL20: (group enriched, 47.8 nCPM)
- LAMA4: (cell type enhanced, 420.7 nCPM)
- PFDN1: (cell type enriched, 6008.3 nCPM)
- CRIM1: (cell type enhanced, 786.9 nCPM)
- KCTD8: (cell type enhanced, 318.4 nCPM)
- NME7: (cell type enhanced, 366.1 nCPM)
- TMEM52B: (group enriched, 725.5 nCPM)
- SPAG4: (cell type enhanced, 54.6 nCPM)
- PCSK1: (group enriched, 111.4 nCPM)
- SPATA1: (cell type enhanced, 81.9 nCPM)
- GPR3: (cell type enhanced, 2.3 nCPM)
- CHPF2: (cell type enhanced, 72.8 nCPM)
- VSIG10L2: (cell type enhanced, 127.4 nCPM)
- KCTD13: (group enriched, 270.6 nCPM)
- FDXACB1: (group enriched, 4.5 nCPM)
- UBP1 (upstream binding protein 1): (cell type enhanced, 179.7 nCPM)
- CDSN: (cell type enhanced, 2.3 nCPM)
- REM1: (cell type enhanced, 6.8 nCPM)
- HAND2: (cell type enhanced, 70.5 nCPM)
- NR4A3: (cell type enhanced, 857.4 nCPM)
- SLC5A2: (cell type enhanced, 31.8 nCPM)
- ACTMAP (actin maturation protease): (cell type enhanced, 113.7 nCPM)
- PTCD1: (cell type enhanced, 25.0 nCPM)
- DEFB125: (group enriched, 2.3 nCPM)
- VLDLR: (cell type enhanced, 97.8 nCPM)
- SPATA21: (cell type enhanced, 122.8 nCPM)
- IQCC: (cell type enhanced, 22.7 nCPM)
- RAB33B: (cell type enhanced, 68.2 nCPM)
- ABHD14A-ACY1: (cell type enhanced, 4.5 nCPM)
- KCNS2: (cell type enhanced, 2.3 nCPM)
- USP50 (ubiquitin specific peptidase 50): (cell type enhanced, 195.6 nCPM)
- PAX8: (cell type enhanced, 1173.5 nCPM)
- HTR2B: (cell type enhanced, 88.7 nCPM)
- PUS10: (cell type enhanced, 295.6 nCPM)
- ZSCAN22: (cell type enhanced, 6.8 nCPM)
- ZSCAN10: (cell type enhanced, 2.3 nCPM)
- CHRNB3: (cell type enhanced, 13.6 nCPM)
- CD55: (cell type enhanced, 1903.5 nCPM)
- TRIM6: (cell type enhanced, 2.3 nCPM)
- FFAR4: (cell type enhanced, 357.0 nCPM)
- MYH13: (cell type enhanced, 25.0 nCPM)
- EFCAB13: (cell type enhanced, 347.9 nCPM)
- RBMXL3: (cell type enhanced, 2.3 nCPM)
- SGSM2: (cell type enhanced, 266.1 nCPM)
- CCNYL1: (cell type enhanced, 200.1 nCPM)
- TRABD2A: (cell type enhanced, 448.0 nCPM)
- C3: (cell type enhanced, 755.0 nCPM)
- SPDYE12: (cell type enhanced, 11.4 nCPM)
- ASB2: (cell type enhanced, 2.3 nCPM)
- CTRL: (cell type enhanced, 4.5 nCPM)
- FREM3: (cell type enhanced, 36.4 nCPM)
- ERMP1: (cell type enhanced, 486.7 nCPM)
- CEMP1: (cell type enhanced, 20.5 nCPM)
- C1QL3: (cell type enhanced, 9.1 nCPM)
- SNX32: (cell type enhanced, 211.5 nCPM)
- FSIP2 (fibrous sheath interacting protein 2): (cell type enhanced, 166.0 nCPM)
- LOXL3: (cell type enhanced, 45.5 nCPM)
- PTGER1: (cell type enhanced, 4.5 nCPM)
- OSR1: (cell type enhanced, 20.5 nCPM)
- PTRH1: (cell type enhanced, 113.7 nCPM)
- RAD52: (cell type enhanced, 127.4 nCPM)
- NPPA (natriuretic peptide A): (cell type enhanced, 9.1 nCPM)
- CLDN16: (cell type enhanced, 34.1 nCPM)
- SLC25A35: (cell type enhanced, 25.0 nCPM)
- C4orf33: (cell type enhanced, 91.0 nCPM)
- TMEM204: (cell type enhanced, 63.7 nCPM)
- CFAP298-TCP10L: (cell type enriched, 2829.0 nCPM)
- CPHXL2: (cell type enhanced, 13.6 nCPM)
- ZNF841: (cell type enhanced, 13.6 nCPM)
- BICDL1: (cell type enhanced, 307.0 nCPM)
- SEMA6A: (cell type enhanced, 336.6 nCPM)
- SLC7A4: (cell type enhanced, 2.3 nCPM)
- RPL36A-HNRNPH2: (cell type enriched, 213.8 nCPM)
- CMSS1: (cell type enhanced, 777.8 nCPM)
- DDHD2: (cell type enhanced, 218.3 nCPM)
- CLDN20: (cell type enhanced, 25.0 nCPM)
- MYLK4: (cell type enhanced, 36.4 nCPM)
- ROR1: (cell type enhanced, 591.3 nCPM)
- OR13G1: (group enriched, 2.3 nCPM)
- SPDYE5: (cell type enhanced, 56.9 nCPM)
- PDE5A: (cell type enhanced, 498.0 nCPM)
- JMJD7-PLA2G4B: (cell type enhanced, 4.5 nCPM)
- BX004987.1: (cell type enhanced, 2.3 nCPM)
- FOXM1: (cell type enhanced, 31.8 nCPM)
- OSMR: (cell type enhanced, 450.3 nCPM)
- ZC2HC1C: (cell type enhanced, 161.5 nCPM)
- MEDAG: (cell type enhanced, 56.9 nCPM)
- MINDY4B: (cell type enhanced, 6.8 nCPM)
- LRRC9: (cell type enhanced, 97.8 nCPM)
- DOK7: (cell type enhanced, 22.7 nCPM)
- RFPL3: (group enriched, 4.5 nCPM)
- YARS2: (cell type enhanced, 122.8 nCPM)
- OLFML1: (cell type enhanced, 15.9 nCPM)
- SLC5A9: (cell type enhanced, 84.1 nCPM)
- ANKRD30B: (cell type enhanced, 15.9 nCPM)
- NUF2: (cell type enhanced, 113.7 nCPM)
- WNT1: (cell type enhanced, 4.5 nCPM)
- DSG4: (cell type enhanced, 2.3 nCPM)
- RFX2: (cell type enhanced, 584.5 nCPM)
- RGPD2: (cell type enhanced, 22.7 nCPM)
- ZKSCAN3 (zinc finger with KRAB and SCAN domains 3): (cell type enhanced, 36.4 nCPM)
- RBFOX1: (cell type enhanced, 1423.6 nCPM)
- PAPPA: (cell type enhanced, 218.3 nCPM)
- B3GALT9: (cell type enhanced, 29.6 nCPM)
- ARL10: (cell type enhanced, 206.9 nCPM)
- RUVBL1: (cell type enhanced, 325.2 nCPM)
- ENSG00000289690: (cell type enhanced, 11.4 nCPM)
- RASSF8: (cell type enhanced, 893.7 nCPM)
- ERICH6B: (cell type enhanced, 25.0 nCPM)
- MBOAT4: (group enriched, 18.2 nCPM)
- SYS1 (SYS1 golgi trafficking protein): (cell type enhanced, 31.8 nCPM)
- NPHP3-ACAD11: (group enriched, 120.5 nCPM)
- ZCWPW2: (cell type enhanced, 79.6 nCPM)
- PSMD6: (cell type enhanced, 466.2 nCPM)
- EME1: (cell type enhanced, 31.8 nCPM)

Gene class: Elevated expression in Epicardial cells (cell type)
